Organism: Mus musculus
Source: miEAA, miRTarBase mature

microRNAs (3):
- mmu-miR-410-3p
- mmu-miR-344e-3p
- mmu-miR-344d-3p

microRNA set: L3mbtl4
